negative regulation of DNA-templated transcription, elongation (GO:0032785)
Mus musculus, miEAA, GO Annotations indirect mature

microRNAs (3):
- mmu-miR-136-5p
- mmu-miR-17-5p
- mmu-miR-30e-5p
